# orofacial cleft 5

Organism: Xenopus tropicalis
Source: Alliance of Genome Resources disease annotations
Evidence codes: IEA electronic annotation

An orofacial cleft that has material basis in mutation in the MSX1 gene on chromosome 4p16.

Associated genes (1):
- msx1 (msh homeobox 1): implicated via orthology, IEA based on MSX1 (Hsa)

Identifier: DOID:0080399
Synonyms: nonsyndromic cleft lip with or without cleft palate 5; OFC5
Parent terms: is a orofacial cleft
